# levobupivacaine phgarmacodynamics pathway

Organism: Homo sapiens
Source: Rat Genome Database Pathway Ontology annotations
Evidence codes: EXP inferred from experiment

The pathway of levobupivacaine-target interaction and of the biochemical or physiological responses to drug.  It is the S-enantiomer of bupivacaine compared to which, it has a longer duration of action and is associated with less vasodilation. Genetic variations can cause differences in the response of the organism to the drug.

Genes annotated directly: EXP from SMPDB (30):
- ADRA1A (adrenoceptor alpha 1A)
- ATP1A1 (ATPase Na+/K+ transporting subunit alpha 1)
- ATP1A2 (ATPase Na+/K+ transporting subunit alpha 2)
- ATP1A3 (ATPase Na+/K+ transporting subunit alpha 3)
- ATP1A4 (ATPase Na+/K+ transporting subunit alpha 4)
- ATP1B1 (ATPase Na+/K+ transporting subunit beta 1)
- ATP1B2 (ATPase Na+/K+ transporting subunit beta 2)
- ATP1B3 (ATPase Na+/K+ transporting subunit beta 3)
- ATP1B4 (ATPase Na+/K+ transporting family member beta 4)
- CACNA1A (calcium voltage-gated channel subunit alpha1 A)
- CACNA2D2 (calcium voltage-gated channel auxiliary subunit alpha2delta 2)
- CACNB1 (calcium voltage-gated channel auxiliary subunit beta 1)
- CHRNA4 (cholinergic receptor nicotinic alpha 4 subunit)
- CHRNB2 (cholinergic receptor nicotinic beta 2 subunit)
- DRD1 (dopamine receptor D1)
- FXYD2 (FXYD domain containing ion transport regulator 2)
- GRIN1 (glutamate ionotropic receptor NMDA type subunit 1)
- GRIN2A (glutamate ionotropic receptor NMDA type subunit 2A)
- GRIN3A (glutamate ionotropic receptor NMDA type subunit 3A)
- HTR1A (5-hydroxytryptamine receptor 1A)
- KCND2 (potassium voltage-gated channel subfamily D member 2)
- KCNIP2 (potassium voltage-gated channel interacting protein 2)
- OPRM1 (opioid receptor mu 1)
- PCSK2 (proprotein convertase subtilisin/kexin type 2)
- POMC (proopiomelanocortin)
- SCN10A (sodium voltage-gated channel alpha subunit 10)
- SCN1B (sodium voltage-gated channel beta subunit 1)
- SLC6A2 (solute carrier family 6 member 2)
- SLC6A3 (solute carrier family 6 member 3)
- SLC6A4 (solute carrier family 6 member 4)

Identifier: PW:0002442
Parent terms: is a levobupivacaine drug pathway
